Organism: Danio rerio
Source: Alliance of Genome Resources disease annotations
Evidence codes: IEA electronic annotation

Associated genes (2):
- nlrb5 (NOD-like receptor family B, member 5): implicated via orthology, IEA based on NLRP1 (Hsa)
- nlrp1 (NLR family pyrin domain containing 1): implicated via orthology, IEA based on NLRP1 (Hsa)

Further genes annotated to more specific terms (2):
tgfbr1b tgfbr1a

Disease: keratoacanthoma
A benign, non-neoplastic, usually self-limiting epithelial lesion closely resembling squamous cell carcinoma clinically and histopathologically. It occurs in solitary, multiple, and eruptive forms. The solitary and multiple forms occur on sunlight exposed areas and are identical histologically; they affect primarily white males. The eruptive form usually involves both sexes and appears as a generalized papular eruption.
Identifier: DOID:3149
Synonyms: Keratoacanthomas
Parent terms: is a skin squamous cell carcinoma
Child terms with annotated genes: Ferguson-Smith tumor (2)
